interleukin-19-mediated signaling pathway
Macaca mulatta, Gene Ontology annotations

The series of molecular signals initiated by interleukin-19 binding to its receptor on the surface of a target cell, and ending with the regulation of a downstream cellular process, e.g. transcription.

Identifier: GO:0140854
Synonyms: IL19-mediated signalling pathway
Parent terms: is a cytokine-mediated signaling pathway
Aspect: biological process
Evidence codes: IEA electronic annotation

Genes annotated directly: involved in, IEA (5):
- IL19 (interleukin 19)
- IL20RA (interleukin 20 receptor subunit alpha)
- IL20RB (interleukin 20 receptor subunit beta)
- JAK1 (Janus kinase 1)
- STAT3 (signal transducer and activator of transcription 3)
